palmitoleyl hydrolase activity
Rattus norvegicus, Gene Ontology annotations

Catalysis of a hydrolase reaction that removes a palmitoleyl moiety, a 16-carbon monounsaturated fatty acid (C16:1), from some substrate.

Identifier: GO:1990699
Parent terms: is a carboxylic ester hydrolase activity
Aspect: molecular function
Evidence codes: ISO sequence orthology

Genes annotated directly (1):
- Notum (NOTUM, palmitoleoyl-protein carboxylesterase): enables, ISO
